Organism: Mus musculus
Source: Rat Genome Database disease ontology annotations
Evidence codes: IAGP association of genotype and phenotype

Genes annotated directly (1):
- Tsc2 (TSC complex subunit 2): IAGP PMID:22251200; IAGP PMID:29512829

Disease: hepatic angiomyolipoma
Identifier: DOID:3317
Parent terms: is a angiomyolipoma; is a liver benign neoplasm
